Gene list: PMC8224457-MSB-17-e9760-s005.xlsx-C Ctrl V HMGB1-KD IMR90-Gene AR
Species: Homo sapiens
Database: Enrichr library Rummagene transcription factors
Study: PMC8224457
Set type: gene sets mined from supplementary tables of open-access papers
Resource: https://rummagene.com/

Genes (1779):
AADAC, ABCA1, ABCA6, ABCB10, ABCC3, ABCC5, ABCG2, ABHD5, ABHD6, ABLIM1, ABRAXAS2, ACAT2, ACER3, ACSL5, ACTA2, ACTB, ACTG1, ACTG2, ACVR2B, ADAM15, ADAM9, ADAMTS12, ADAMTS2, ADAMTS5, ADAMTS7,
ADAMTSL4, ADCY7, ADCY9, ADGRA2, ADGRE2, ADGRE5, ADGRL4, ADI1, ADIPOR2, ADK, ADM2, ADORA2B, ADPGK, ADRA1D, ADSS2, AEBP1, AFAP1, AFF3, AGGF1, AGPAT5, AGT, AGTR1, AHR, AIFM2, AIMP1,
AK3, AK4, AK4P3, AK5, AKAP10, AKR1B10, AKR1B15, AKR1C1, AKR1C2, AKR1C3, AKR1C4, ALDH1L2, ALG14, ALG3, ALKBH5, ALPK2, ALS2, AMMECR1, AMN1, AMOTL2, AMPD3, ANK2, ANKRA2, ANKRD10, ANKRD13A,
ANKRD13B, ANKRD44, ANKRD46, ANO1, ANO4, ANXA10, AP2A2, AP3S1, APAF1, APBB1, APH1A, APH1B, APOBEC3B, APOBEC3D, APOBEC3F, APOBEC3G, APOBEC3H, APOL1, APOL2, APOL3, APOL4, APOL6, APOLD1, APPBP2, APPL2,
AR, ARAP3, AREG, AREL1, ARF3, ARF6, ARG2, ARHGAP24, ARHGAP28, ARHGAP29, ARHGAP6, ARHGDIB, ARHGEF10, ARHGEF28, ARID1A, ARID3B, ARL10, ARL2BP, ARL4C, ARL6IP1, ARNT2, ARRB1, ARRDC3, ARSI, ARSJ,
ASNS, ASNSD1, ASPHD2, ASPM, ATAD2B, ATF2, ATF7, ATG2A, ATL1, ATMIN, ATP1B1, ATP2A3, ATP2B1, ATP6V0A1, ATP6V0B, ATP6V1C1, ATP6V1G1, ATP8B2, ATPAF1, AUP1, B3GALNT1, B3GALT6, B3GLCT, B4GALT3, B4GALT7,
BACE1, BAG4, BARD1, BAZ1A, BCAT1, BCL2L1, BCL2L11, BCL6, BDKRB2, BDNF, BEX4, BHLHE40, BICD2, BIRC8, BMAL1, BMAL2, BMP2, BMP5, BPGM, BPNT1, BPNT2, BRI3BP, BRINP2, BRINP3, BRSK2,
BRWD1, BSN, BTBD3, BTF3L4, BTN2A1, BTN2A2, BTN2A3P, C2CD5, C3AR1, CABLES2, CACHD1, CACNA1G, CACNB3, CACUL1, CADPS2, CALB2, CALCOCO1, CAMK1D, CAMK2N2, CAMSAP1, CANX, CAP2, CAPN15, CARHSP1, CARS2,
CASP1, CASP2, CASP7, CAV2, CAVIN1, CAVIN2, CBL, CBS, CBX5, CBY1, CCBE1, CCDC112, CCDC117, CCDC121, CCDC18, CCDC85B, CCN1, CCN3, CCN4, CCNJ, CCNK, CCNYL1, CCNYL2, CCNYL3, CCP110,
CCT4, CD276, CD2AP, CD36, CD55, CD59, CD82, CDC40, CDC42EP3, CDC42EP5, CDC42SE2, CDC50A, CDCA4, CDCA7, CDCP1, CDK13, CDK19, CDK5R2, CDKN2A, CDKN2B, CDON, CEACAM1, CEACAM5, CEACAM6, CEACAM7,
CEBPB, CEBPD, CELF2, CELSR3, CENPV, CEP135, CEP170B, CEP97, CERK, CERS6, CETN3, CFAP263, CFH, CFTR, CHFR, CHGB, CHIC1, CHM, CHMP2B, CHORDC1, CHST11, CHST14, CHST2, CIAO3, CILK1,
CIRBP, CITED2, CIZ1, CKAP4, CLASP1, CLCN6, CLCN7, CLDN12, CLIC4, CLIP4, CLMP, CLN6, CLOCK, CLU, CNIH1, CNIH3, CNIH4, CNN2, CNNM2, CNOT6, CNPY3, CNTN3, COA3, COA6, COG5,
COL11A1, COL14A1, COL15A1, COL4A1, COL5A3, COMMD2, COMMD6, COMMD8, CORO2B, COX4I1, COX6B1, CPA4, CPLX1, CPNE2, CPOX, CRABP2, CRADD, CREB3L1, CREM, CRIM1, CRISPLD2, CRMP1, CRTC3, CRYL1, CSDC2,
CSF1, CSGALNACT2, CTBP2, CTDSPL, CTDSPL2, CTHRC1, CTNNBIP1, CTPS1, CTSB, CTSD, CTSL, CTSO, CTSV, CUL2, CUL5, CXADR, CXCL1, CXCL10, CXCL2, CXCL3, CXCL5, CXCL6, CXXC5, CYB5R1, CYBRD1,
CYCS, CYGB, CYP19A1, CYP26B1, CYRIA, CZIB, DBNL, DBT, DCBLD1, DCK, DCPH1, DCUN1D1, DCUN1D5, DDB1, DDB2, DDR1, DDX18, DDX39A, DECR1, DEGS1, DENND2A, DENND3, DEPDC1, DET1, DGAT1,
DGKI, DHCR24, DHRS7, DHX40, DICER1, DIPK2A, DIRAS1, DIS3L, DISP2, DKK3, DLL4, DMAP1, DMD, DNAAF9, DNAH1, DNAI3, DNAJA3, DNAJC11, DNAJC7, DNER, DNMBP, DOCK4, DOK1, DOLPP1, DONSON,
DOP1B, DPCD, DPP7, DPY19L4, DPYSL3, DRAM1, DRD2, DSEL, DTD2, DUSP10, DUSP2, DUSP5, DUSP8, DUT, DYNC1LI2, DYNLL2, DYRK2, E2F6, ECSIT, EDA2R, EDNRB, EDRF1, EEA1, EFHD2, EFNB1,
EGR2, EHD3, EIF2S1, EIF2S3, EIF2S3B, EIF3J, EIF4EBP1, EIF4G1, EIF5A2, ELK4, ELL2, ELN, ELOVL4, EML4, EMP1, ENAH, ENC1, ENDOD1, ENPP2, EOGT, EPAS1, EPHB2, EPRS1, ERCC8, EREG,
ERH, ERLIN2, ERN1, ERO1A, ERO1B, ERRFI1, ETS1, ETS2, EVA1A, EVI2B, EVI5L, EVL, EXTL2, EZH2, EZR, F2RL1, F2RL2, FAABTP, FADS1, FAM107B, FAM117B, FAM13A, FAM13B, FAM168B, FAM171B,
FAM180A, FAM217B, FAM234B, FAM8A1, FAM91A1, FAP, FARSA, FAS, FASN, FAT4, FBLIM1, FBRSL1, FBXL16, FBXL2, FBXO22, FBXO28, FBXO36, FBXO41, FBXO45, FCF1, FEM1B, FEN1, FER, FER1L6, FERMT2,
FGD6, FGF1, FGL2, FHL2, FHOD1, FIBIN, FKBP10, FKBP11, FKBP4, FKTN, FLI1, FLOT1, FLRT3, FNDC3A, FOSB, FOXF2, FOXL1, FOXN2, FOXN3, FOXO3, FOXO4, FOXP1, FRAT2, FRMD4A, FRS2,
FRY, FRYL, FSD1, FSTL1, FSTL3, FTH1, FUBP3, FYN, FZD2, FZD8, G0S2, G2E3, G3BP2, G6PC3, G6PD, GAB1, GABPA, GABPB1, GABPB2, GABRA4, GABRB1, GADD45A, GAL3ST4, GALNT1, GALNT10,
GALNT11, GALNT18, GALNT7, GAP43, GAREM1, GARRE1, GAS1, GAS2L3, GBGT1, GBP1, GBP2, GBP3, GCC2, GCH1, GDAP1, GDF15, GDF5, GDI1, GEMIN5, GET4, GGCT, GGH, GINS1, GJA1, GJD3,
GLA, GLDN, GLI3, GLRB, GM2A, GMCL1, GMCL2, GMFB, GMPR, GNA12, GNA13, GNB4, GNG2, GNG4, GNPAT, GNPDA1, GNPNAT1, GNPTAB, GOLM1, GPATCH11, GPC4, GPC5, GPR107, GPR137B, GPR157,
GPR176, GPR180, GPR63, GPRC5A, GPRC5B, GPRIN1, GPX8, GRB10, GREB1, GREM2, GRIPAP1, GRK3, GSAP, GSTCD, GSTO1, GSTO2, GTF2IRD2, GTF2IRD2B, GUCY1B1, GULP1, GXYLT1, GXYLT2, GYS1, H1-2, H2AJ,
H3-3A, H3-5, HACD2, HACE1, HAS2, HBEGF, HBP1, HBS1L, HCFC2, HCN2, HCN3, HDAC4, HDAC5, HEG1, HELLS, HERC4, HERC6, HERPUD2, HEXB, HGF, HGSNAT, HIF1A, HINT2, HINT3, HIP1,
HIPK2, HK2, HMG20A, HMGA1, HMGA2, HMGB1, HMGCS1, HMGN3, HMGXB3, HMGXB4, HMOX1, HNMT, HNRNPA3, HNRNPD, HNRNPF, HNRNPH2, HNRNPUL1, HOXA3, HOXA9, HOXB3, HOXB6, HPCAL1, HPS3, HPS5, HRAS,
HS2ST1, HSBP1, HSD11B1, HSD17B10, HSD17B11, HSD17B12, HSDL2, HSPB6, HTATIP2, HTR7, HTRA3, HYCC2, IBTK, ID2, IDH2, IDH3A, IDS, IER3, IFI44, IFIH1, IFIT1, IFIT1B, IFIT2, IFIT3, IFT140,
IFT172, IFT20, IFT81, IGFBP3, IGSF8, IL13RA2, IL1A, IL33, IL33R, IL7R, ILRUN, IMPA1, INA, ING4, INHBA, INKA2, INMT, INSYN2A, INSYN2B, INTS2, INTS8, IPO13, IPO7, IPO8, IQCK,
IQGAP2, IQSEC1, IRAG1, IRF2, ISG15, ISOC1, ITGA2, ITGB1, ITGB8, ITPR3, JADE1, JADE2, JAG1, JAK2, JAM3, JARID2, JDP2, JMJD4, JUNB, JUP, KARS1, KAT2A, KAT2B, KATNBL1, KCNA3,
KCNC1, KCNE4, KCNH2, KCTD10, KCTD7, KDM3A, KDM4C, KDM5C, KIAA0930, KIAA1191, KIF20A, KIF26B, KIF2A, KIF4A, KIF4B, KIFAP3, KISS1, KITLG, KLC2, KLF5, KLHL2, KLHL24, KLHL29, KLHL36, KLHL8,
KMT2E, KNL1, KPNA3, KRABD5, KRAS, KREMEN1, KYAT3, L3MBTL3, LAMA4, LAMA5, LAMC1, LAMTOR3, LANCL1, LARS2, LBH, LBR, LCA5, LCLAT1, LCORL, LDB2, LGALS3, LHFPL2, LIG3, LIG4, LIMA1,
LIMS2, LIN52, LIN7C, LIPG, LMAN1, LMBRD2, LMO7, LMOD1, LONRF1, LOXL3, LOXL4, LPP, LRCH2, LRP11, LRP8, LRRC23, LRRC32, LRRC36, LRRC8A, LRRN3, LRRTM2, LSM14A, LUM, LURAP1L, LXN,
LYPLA1, LYRM7, LYSMD3, LZTS1, LZTS3, MACROH2A2, MAEA, MAML1, MAN1A2, MAN2A1, MAP2K6, MAP3K1, MAP3K20, MAP3K3, MAP3K5, MAP3K9, MAP9, MAPK11, MAPK12, MAPK13, MAPK6, MAPK8IP1, MAPK8IP2, MAPK8IP3, MAPK9,
MAPKAPK2, MAPKAPK3, MARCHF9, MARCKSL1, MARS2, MAST4, MAT2B, MATN2, MAU2, MBOAT2, MBOAT7, MBTPS2, MC4R, MCCC1, MCL1, MCM2, MCM7, MCOLN1, MCTP1, MCU, MCUR1, MDGA1, MDH1, ME1, MED17,
MED20, MED28, MED4, METTL16, METTL9, MEX3B, MEX3D, MFF, MFSD11, MFSD2A, MFSD2B, MFSD8, MGAT1, MGLL, MGRN1, MGST1, MICA, MICAL2, MICB, MICU3, MID1IP1, MINDY2, MITF, MKI67, MKLN1,
MKNK1, MLLT11, MMD, MME, MMGT1, MMP1, MMP10, MMP24, MMP3, MN1, MOB1A, MORC4, MPHOSPH8, MPI, MRAS, MRGPRF, MRPL10, MRPL15, MRPL20, MRPL32, MRPS10, MRPS23, MRPS7, MSC, MSH6,
MSL3, MSMO1, MSRA, MSRB3, MSX2, MT1X, MT2A, MTAP, MTCL1, MTF1, MTHFD2, MTHFD2L, MTMR12, MTMR6, MTMR9, MTRF1L, MTSS1, MTSS2, MX1, MX2, MYCBP, MYG1, MYLK, MYO1E, MYOF,
MZT1, N4BP1, NAA11, NAA15, NAA20, NAA40, NAA50, NAALADL2, NAB1, NABP2, NACC1, NAE1, NAGLU, NAMPT, NAPEPLD, NAPG, NBEAL1, NCBP2, NCBP2L, NCOA2, NDNF, NDRG1, NDST1, NDUFA8, NDUFAF8,
NDUFB5, NEDD1, NEDD4, NEDD4L, NEDD9, NEFM, NEGR1, NEK4, NEK7, NETO2, NEU1, NEXN, NFE2L3, NFIA, NFIX, NFS1, NFYB, NHLRC2, NHSL3, NID2, NINJ1, NIPA1, NMD3, NNAT, NOB1,
NOL7, NPC1, NPC2, NPHP3, NPTN, NRAS, NRBF2, NRBP2, NREP, NRIP3, NRP2, NSMAF, NT5DC1, NTF3, NTN4, NUAK2, NUBP1, NUCKS1, NUDT15, NUDT21, NUDT9, NUFIP2, NUMBL, NUP50, NUP58,
NXN, NYNRIN, OAS3, OASL, OAT, OCRL, OGA, OIP5, ORC2, ORC4, ORC6, ORMDL3, OSBP2, OSGIN1, OSGIN2, OSTM1, P4HA2, P4HTM, PABPC1, PABPC3, PAG1, PAIP1, PALLD, PAN2, PANK3,
PANX1, PAQR5, PARD6B, PARD6G, PARP12, PBX2, PBX3, PCBP4, PCDH18, PCK2, PCMTD1, PCNA, PCNX4, PCOLCE, PCSK7, PDCD6, PDCL, PDE1A, PDE1C, PDE5A, PDE6D, PDHA1, PDHX, PDK1, PDLIM1,
PDLIM3, PDLIM4, PDLIM7, PDP2, PDPN, PEAK1, PERP, PFDN6, PFKM, PGAM1, PGAM4, PGBD5, PGM2L1, PHEX, PHF14, PHGDH, PHIP, PHLDA1, PIDD1, PIGF, PIGH, PIK3CB, PIM1, PIP4K2C, PIR,
PITHD1, PITPNM1, PITX1, PKD1L2, PKD2, PKDCC, PKIA, PKMYT1, PKN2, PLBD2, PLCB4, PLEKHA2, PLEKHA6, PLEKHB2, PLP2, PLPPR2, PLSCR1, PLXDC2, PMAIP1, PMP22, PNISR, PNMA1, PNMA8B, PNP, PNPO,
PODXL2, POLDIP3, POLG, POLR2C, POPDC3, POSTN, POU2F1, PPA1, PPARGC1A, PPFIA3, PPID, PPM1B, PPM1D, PPP1R37, PPP1R3C, PPP2R1B, PPP2R3C, PPP2R5E, PPWD1, PRADC1, PRDM1, PRDM8, PREP, PREPL, PRKAA1,
PRKAR2A, PRKG1, PRKG2, PRKX, PRKY, PRMT3, PRNP, PRP4K, PRPS1, PRPSAP2, PRR11, PRR14, PRRC1, PRRX1, PRSS22, PRUNE1, PRUNE2, PRXL2A, PSAT1, PSD3, PSG1, PSG3, PSG4, PSG6, PSG7,
PSG8, PSG9, PSKH1, PSMB7, PSME4, PSPH, PSTPIP2, PTBP2, PTBP3, PTGFR, PTGR1, PTGR3, PTGS1, PTGS2, PTHLH, PTK2, PTPN1, PTPN21, PTPRN, PYCARD, PYROXD2, QSOX2, R3HCC1L, R3HDM2, RAB1A,
RAB23, RAB29, RAB2B, RAB31, RAB38, RAB3A, RAB3IL1, RAB4A, RAB9A, RABL2A, RABL2B, RALA, RALBP1, RALGPS2, RAMP1, RAN, RANBP6, RAP1A, RAP2B, RARRES1, RASA2, RASGRF2, RASSF2, RASSF3, RBL2,
RBM22, RBM41, RBMS1, RBMX2, RCAN1, RCAN3, RDH10, RECK, RELL2, RERE, REST, RETSAT, REX1BD, RFX8, RFXAP, RGL1, RGMB, RGS17, RGS18, RGS20, RHBDD2, RHOB, RHOJ, RHOQ, RIOK3,
RITA1, RMDN1, RMND5A, RNF11, RNF121, RNF13, RNF14, RNF144B, RNF150, RNF152, RNF157, RNF167, RNF182, RNF19A, RNF7, RNGTT, RO60, ROCK2, ROR1, RORA, RP2, RP9, RPS6KA6, RRAS2, RRM2B,
RSAD1, RSAD2, RSF1, RSPO3, RSRP1, RTN2, RTN4IP1, RUFY1, RUNX2, RYBP, S100PBP, S1PR1, SAAL1, SACK1G, SACS, SAMTOR, SAP30, SAR1A, SARAF, SARM1, SASH1, SAT2, SC5D, SCAI, SCAMP3,
SCAMP4, SCAMP5, SCARF2, SCD, SCG2, SCLT1, SCML2, SCN1B, SCN3B, SCN7A, SCO1, SCP2, SDC1, SDCBP, SDE2, SDHC, SDR39U1, SDSL, SEC61B, SEC61G, SECISBP2L, SEL1L, SELENON, SELENOW, SEMA3A,
SEMA3C, SEMA3F, SEMA6D, SEMA7A, SERP1, SERPINB2, SERPINE2, SERTAD2, SESN2, SESN3, SESTD1, SETD7, SEZ6L2, SFPQ, SFT2D3, SFXN1, SFXN2, SFXN4, SGCE, SGMS2, SGTB, SH2B3, SH3D19, SH3PXD2B, SH3RF1,
SH3RF3, SHC3, SHC4, SHISA3, SHMT2, SIAE, SIK3, SIKE1, SIX1, SIX4, SKA2, SKP2, SLC16A6, SLC16A7, SLC18B1, SLC20A2, SLC22A23, SLC23A2, SLC25A13, SLC25A15, SLC25A37, SLC25A44, SLC29A1, SLC2A13, SLC2A14,
SLC2A3, SLC31A1, SLC31A2, SLC33A1, SLC35B2, SLC35B3, SLC35D2, SLC35E1, SLC35E4, SLC35G2, SLC36A1, SLC36A4, SLC38A4, SLC38A5, SLC39A10, SLC39A9, SLC41A2, SLC43A3, SLC44A1, SLC49A4, SLC4A2, SLC4A4, SLC4A7, SLC5A6, SLC66A1,
SLC66A2, SLC66A3, SLC6A15, SLC6A8, SLC6A9, SLC7A1, SLC9A1, SLC9A6, SLC9A9, SLCO2B1, SLF2, SMAD7, SMAP2, SMARCAD1, SMARCC1, SMG8, SMIM13, SMIM15, SMOX, SMURF2, SNAI2, SNAP23, SNAPC5, SNRNP200, SNRNP27,
SNRPC, SNX21, SNX29, SNX29P2, SNX9, SOAT1, SOBP, SOCS2, SOCS3, SOCS5, SORL1, SOWAHC, SOX5, SP140, SP140L, SP3, SPATA7, SPATS2L, SPHK1, SPIRE2, SPOCD1, SPOCK1, SPP1, SPPL3, SPR,
SPRED1, SPRY2, SPRY4, SPSB1, SPTSSA, SQLE, SQOR, SQSTM1, SRD5A1, SRF, SRFBP1, SRP19, SRP9, SRPK2, SRPX, SRRM1, SRSF2, SRSF6, SSBP2, SSR1, ST8SIA4, STAG2, STARD3NL, STAT1, STAT2,
STC2, STEAP1, STEAP1B, STIM2, STK17B, STK35, STK4, STMN3, STOM, STRIP2, STT3A, STT3B, STX18, STX1A, STX3, STX6, STXBP5, STYX, SUCLG1, SUCO, SUMO3, SUN1, SUSD5, SUZ12, SVEP1,
SYBU, SYNC, SYP, SYPL1, SYS1, SYT7, TACC2, TADA2B, TAF9B, TAGLN3, TANGO6, TARBP2, TARS2, TBC1D19, TBC1D2B, TBC1D4, TBCD, TBCEL, TBL1XR1, TBX5, TBXAS1, TCAF2, TCAF2C, TCIM, TCP11L1,
TDRP, TEF, TENM3, TET2, TEX29, TFCP2, TFRC, TGFB1, TGFB1I1, TGIF1, THNSL1, THSD7A, THY1, TIMELESS, TIMM10B, TIMP1, TJAP1, TKT, TLE3, TLNRD1, TLR6, TM4SF1, TMCO4, TMED3, TMED5,
TMED7, TMED7-TICAM2, TMED8, TMEFF2, TMEM101, TMEM115, TMEM119, TMEM128, TMEM135, TMEM158, TMEM160, TMEM167A, TMEM176A, TMEM176B, TMEM192, TMEM198, TMEM205, TMEM234, TMEM25, TMEM256, TMEM26, TMEM38B, TMEM44, TMEM47, TMEM50B,
TMEM54, TMEM63B, TMEM64, TMEM68, TMEM97, TMEM9B, TMOD1, TMOD2, TMOD3, TMSB4X, TMTC2, TMTC3, TMTC4, TMX1, TMX3, TNFAIP3, TNFAIP6, TNFRSF10A, TNFRSF10B, TNFRSF10C, TNFRSF10D, TNFRSF21, TNFSF15, TNFSF4, TNIK,
TNKS2, TOMM20, TOMM40L, TOP2A, TOP2B, TP53INP1, TPM1, TRAF3, TRAF5, TRAK2, TRAM1, TRAPPC11, TRIB1, TRIB3, TRIM2, TRIM23, TRIM25, TRIM27, TRIM33, TRIP12, TRPA1, TRPC4, TSC1, TSC22D1, TSC22D2,
TSHZ1, TSHZ3, TSLP, TSPAN12, TSPAN13, TSPAN5, TSPYL2, TTC33, TTL, TUBB6, TUBG1, TUBG2, TUG1, TULP3, TUSC3, TUT7, TVP23B, TVP23C, TVP23C-CDRT4, TWF2, TXLNG, TXN, TXNL4A, TXNRD1, U2AF2,
UAP1, UAP1L1, UBA6, UBA7, UBAC2, UBASH3B, UBE2E1, UBE2G2, UBFD1, UBIAD1, UBLCP1, UBN1, UBN2, UBQLN2, UBXN2A, UFSP2, UGDH, UGP2, UIMC1, ULBP1, ULBP2, ULBP3, ULK2, ULK3, UNC5B,
UPP1, UQCC6, USF3, USP12, USP22, USP49, USPL1, UTP15, UTP18, UTP3, UTRN, VAMP7, VASH1, VASH2, VAT1L, VCAM1, VCAN, VCPIP1, VDR, VGF, VIRMA, VLDLR, VMA21, VMP1, VPS33A,
VPS36, VPS37B, VPS41, VPS4A, VPS4B, VPS54, VTA1, VWA5A, VWF, WASHC4, WBP2, WDR11, WDR35, WDR41, WDR45B, WDR47, WDR82, WIPF1, WLS, WNT2, WNT5A, WNT7B, WRNIP1, WSB2, WTIP,
WWTR1, XIAP, XYLT1, YAF2, YAP1, YEATS2, YIPF4, YOD1, YRDC, YWHAB, YWHAG, YWHAH, ZBTB18, ZBTB41, ZBTB44, ZBTB5, ZBTB7B, ZC3H12A, ZC3H18, ZC3H4, ZC3HAV1L, ZCCHC14, ZCCHC4, ZDHHC21, ZDHHC7,
ZFAND2B, ZFAND5, ZHX3, ZMAT3, ZMIZ1, ZNF106, ZNF24, ZNF251, ZNF286A, ZNF286B, ZNF324, ZNF324B, ZNF354A, ZNF395, ZNF451, ZNF486, ZNF506, ZNF516, ZNF532, ZNF580, ZNF679, ZNF689, ZNF697, ZNF711, ZNF722,
ZNF735, ZNF827, ZNF880, ZYX
